Organism: Homo sapiens
Source: Harmonizome dataset GO Biological Process Annotations 2025
Set type: biological process
Association: gene-biological process associations from curated gene annotations
Measurement: association by literature curation

Genes (107):
- AKT1 (AKT serine/threonine kinase 1)
- ATG12 (autophagy related 12)
- ATG14 (autophagy related 14)
- ATG5 (autophagy related 5)
- ATP13A2 (ATPase cation transporting 13A2)
- ATP6V0A1 (ATPase H+ transporting V0 subunit a1)
- ATP6V0A2 (ATPase H+ transporting V0 subunit a2)
- ATP6V0B (ATPase H+ transporting V0 subunit b)
- ATP6V0C (ATPase H+ transporting V0 subunit c)
- ATP6V0D1 (ATPase H+ transporting V0 subunit d1)
- ATP6V0D2 (ATPase H+ transporting V0 subunit d2)
- ATP6V0E1 (ATPase H+ transporting V0 subunit e1)
- ATP6V0E2 (ATPase H+ transporting V0 subunit e2)
- ATP6V1A (ATPase H+ transporting V1 subunit A)
- ATP6V1B1 (ATPase H+ transporting V1 subunit B1)
- ATP6V1B2 (ATPase H+ transporting V1 subunit B2)
- ATP6V1C1 (ATPase H+ transporting V1 subunit C1)
- ATP6V1C2 (ATPase H+ transporting V1 subunit C2)
- ATP6V1D (ATPase H+ transporting V1 subunit D)
- ATP6V1E1 (ATPase H+ transporting V1 subunit E1)
- ATP6V1E2 (ATPase H+ transporting V1 subunit E2)
- ATP6V1G1 (ATPase H+ transporting V1 subunit G1)
- ATP6V1G2 (ATPase H+ transporting V1 subunit G2)
- ATP6V1H (ATPase H+ transporting V1 subunit H)
- BECN1 (beclin 1)
- BNIP3 (BCL2 interacting protein 3)
- BNIP3L (BCL2 interacting protein 3 like)
- C9orf72 (C9orf72-SMCR8 complex subunit)
- CAPN1 (calpain 1)
- CAPNS1 (calpain small subunit 1)
- CASP3 (caspase 3)
- CDK5 (cyclin dependent kinase 5)
- CDK5R1 (cyclin dependent kinase 5 regulatory subunit 1)
- CLEC16A (C-type lectin domain containing 16A)
- CLN3 (CLN3 lysosomal/endosomal transmembrane protein, battenin)
- CSNK2A2 (casein kinase 2 alpha 2)
- DCN (decorin)
- DNM1L (dynamin 1L)
- ERN1 (endoplasmic reticulum to nucleus signaling 1)
- EXOC1 (exocyst complex component 1)
- EXOC4 (exocyst complex component 4)
- EXOC7 (exocyst complex component 7)
- EXOC8 (exocyst complex component 8)
- FBXW7 (F-box and WD repeat domain containing 7)
- FKBP8 (FKBP prolyl isomerase 8)
- FZD5 (frizzled class receptor 5)
- GAPDH (glyceraldehyde-3-phosphate dehydrogenase)
- GBA1 (glucosylceramidase beta 1)
- GNAI3 (G protein subunit alpha i3)
- GPSM1 (G protein signaling modulator 1)
- GSK3A (glycogen synthase kinase 3 alpha)
- HDAC6 (histone deacetylase 6)
- IKBKG (inhibitor of nuclear factor kappa B kinase regulatory subunit gamma)
- IL4 (interleukin 4)
- KDR (kinase insert domain receptor)
- LACRT (lacritin)
- LARP1 (La ribonucleoprotein 1, translational regulator)
- LRRK2 (leucine rich repeat kinase 2)
- LZTS1 (leucine zipper tumor suppressor 1)
- MAP3K7 (mitogen-activated protein kinase kinase kinase 7)
- MAPK8 (mitogen-activated protein kinase 8)
- MTMR9 (myotubularin related protein 9)
- MTOR (mechanistic target of rapamycin kinase)
- NEDD4 (NEDD4 E3 ubiquitin protein ligase)
- NHLRC1 (NHL repeat containing E3 ubiquitin protein ligase 1)
- NRBP2 (nuclear receptor binding protein 2)
- PAFAH1B2 (platelet activating factor acetylhydrolase 1b catalytic subunit 2)
- PARL (presenilin associated rhomboid like)
- PIK3C3 (phosphatidylinositol 3-kinase catalytic subunit type 3)
- PIK3CA (phosphatidylinositol-4,5-bisphosphate 3-kinase catalytic subunit alpha)
- PIK3R4 (phosphoinositide-3-kinase regulatory subunit 4)
- PINK1 (PTEN induced kinase 1)
- PRKAA2 (protein kinase AMP-activated catalytic subunit alpha 2)
- PRKCA (protein kinase C alpha)
- QSOX1 (quiescin sulfhydryl oxidase 1)
- RHEB (Ras homolog, mTORC1 binding)
- RUFY4 (RUN and FYVE domain containing 4)
- SCOC (short coiled-coil protein)
- SESN1 (sestrin 1)
- SESN2 (sestrin 2)
- SESN3 (sestrin 3)
- SH3GLB1 (SH3 domain containing GRB2 like, endophilin B1)
- SIRT1 (sirtuin 1)
- SMCR8 (SMCR8-C9orf72 complex subunit)
- SNX32 (sorting nexin 32)
- SNX5 (sorting nexin 5)
- SNX6 (sorting nexin 6)
- SREBF1 (sterol regulatory element binding transcription factor 1)
- SREBF2 (sterol regulatory element binding transcription factor 2)
- STING1 (stimulator of interferon response cGAMP interactor 1)
- SUPT5H (SPT5 homolog, DSIF elongation factor subunit)
- TBC1D25 (TBC1 domain family member 25)
- TBK1 (TANK binding kinase 1)
- TECPR1 (tectonin beta-propeller repeat containing 1)
- TRIM13 (tripartite motif containing 13)
- TSC1 (TSC complex subunit 1)
- TSC2 (TSC complex subunit 2)
- UBQLN1 (ubiquilin 1)
- UBQLN2 (ubiquilin 2)
- UCHL1 (ubiquitin C-terminal hydrolase L1)
- ULK1 (unc-51 like autophagy activating kinase 1)
- USP36 (ubiquitin specific peptidase 36)
- VPS26A (VPS26 retromer complex component A)
- VPS26B (VPS26 retromer complex component B)
- VPS35 (VPS35 retromer complex component)
- WAC (WW domain containing adaptor with coiled-coil)
- WDR24 (WD repeat domain 24)

Gene list: regulation of macroautophagy
Any process that modulates the frequency, rate or extent of macroautophagy. (Gene Ontology, GO_0016241)
Link: http://amigo.geneontology.org/amigo/term/GO:0016241
